Organism: Mus musculus
Source: Alliance of Genome Resources disease annotations
Evidence codes: IEA electronic annotation

Associated genes (6):
- Col4a5 (collagen, type IV, alpha 5): implicated via orthology, IEA based on COL4A5 (Hsa)
- Col4a3 (collagen, type IV, alpha 3): implicated via orthology, IEA based on col4a3 (Dre); IEA based on COL4A3 (Hsa)
- Col4a4 (collagen, type IV, alpha 4): implicated via orthology, IEA based on col4a4 (Dre)
- H2-Eb2 (histocompatibility 2, class II antigen E beta2): implicated via orthology, IEA based on HLA-DRB1 (Hsa)
- Mmp3 (matrix metallopeptidase 3): marker via orthology, IEA based on MMP3 (Hsa)
- H2-Eb1 (histocompatibility 2, class II antigen E beta): implicated via orthology, IEA based on HLA-DRB1 (Hsa)

Further genes annotated to more specific terms (2):
- Mpv17 (MpV17 mitochondrial inner membrane protein)
- Myh9 (myosin, heavy polypeptide 9, non-muscle)

Disease: Alport syndrome
A syndrome disease that is characterized by glomerulonephritis, end-stage kidney disease, and hearing loss.
Identifier: DOID:10983
Synonyms: Alport's syndrome; congenital hereditary hematuria; DISEASE OF GLOMERULAR BASEMENT MEMBRANE; familial nephritis; hematuria nephropathy deafness syndrome; hematuric hereditary nephritis
Parent terms: is a monogenic disease; is a nephritis; is a syndrome; is a collagen disease; is a Urogenital Abnormalities
Child terms with annotated genes: Alport syndrome 3B (1); Alport syndrome 3A (2); Alport syndrome 2 (3); X-linked Alport syndrome (1)
